# Time Perception

Organism: Homo sapiens
Source: Harmonizome dataset HuGE Navigator Gene-Phenotype Associations
Set type: phenotype
Association: gene-phenotype associations by automated GWAS curation
Measurement: genetic association by text-mining

Genes (14):
- ANKK1 (ankyrin repeat and kinase domain containing 1)
- BDNF (brain derived neurotrophic factor)
- CHRM2 (cholinergic receptor muscarinic 2)
- CLOCK (clock circadian regulator)
- COMT (catechol-O-methyltransferase)
- DBH (dopamine beta-hydroxylase)
- DRD1 (dopamine receptor D1)
- DRD2 (dopamine receptor D2)
- HTR2A (5-hydroxytryptamine receptor 2A)
- MAOA (monoamine oxidase A)
- NPAS2 (neuronal PAS domain protein 2)
- PER1 (period circadian regulator 1)
- SLC6A3 (solute carrier family 6 member 3)
- SLC6A4 (solute carrier family 6 member 4)
